GO term: defense response to virus
Species: Saccharomyces cerevisiae S288C
Database: Gene Ontology annotations
Description: Reactions triggered in response to the presence of a virus that act to protect the cell or organism.
Identifier: GO:0051607
Synonyms: antiviral response; defence response to virus; defense response to viruses
Parent terms: is a defense response; is a response to virus
Aspect: biological process
Evidence codes: IDA direct assay

Genes annotated directly (1):
- NUC1 (ribonuclease): involved in, IDA PMID:31266891
